Cell type: Megakaryocytic erythroid progenitor cell, Blood
Species: Mus musculus
Database: CellMarker 2.0
Papers: Controlled Cycling and Quiescence Enables Efficient HDR in Engraftment-Enriched Adult Hematopoietic Stem and Progenitor Cells. Cell reports 2020 (PMID 32877675)
Tissue: Blood
Condition: normal

Marker genes (2):
- Gata1 (GATA binding protein 1): experiment (PMID 32877675)
- Exoc6 (exocyst complex component 6): experiment (PMID 32877675)
